Organism: Homo sapiens
Source: DGIdb

Targets (4):
- CXCL8 (C-X-C motif chemokine ligand 8): DTC
- ESR1 (estrogen receptor 1): DTC
- NFE2L2 (NFE2 like bZIP transcription factor 2): DTC
- OPN1LW (opsin 1, long wave sensitive): DTC

Compound: 13-CIS-RETINAL
